ABpraaa
Caenorhabditis elegans, Alliance of Genome Resources curated wild-type expression

embryonic cell

Identifier: WBbt:0006228
Parent terms: is a embryonic cell

Genes expressed here (5):
- egl-18 (Putative transcription factor egl-18): (Nematoda Life Stage, in situ reporter) PMID:11532911
- elt-6 (Transcription factor elt-6): (Nematoda Life Stage, in situ reporter) PMID:11532911
- hlh-14 (Helix-loop-helix protein 14): (Nematoda Life Stage, in situ reporter) PMID:21698137
- pes-1 (Forkhead box protein pes-1): (Nematoda Life Stage, in situ reporter) PMID:8162851
- ten-1 (EGF-like domain-containing protein;Teneurin-1;Tox-GHH domain-containing protein): (Nematoda Life Stage, in situ reporter) PMID:15936327
